Organism: Canis lupus familiaris
Source: Gene Ontology annotations
Aspect: biological process
Evidence codes: IEA electronic annotation; ISS sequence or structural similarity

Genes annotated directly (2):
- ALCAM (activated leukocyte cell adhesion molecule): involved in, ISS
- SLIT2 (slit guidance ligand 2): involved in, IEA

GO term: retinal ganglion cell axon guidance
The process in which the migration of an axon growth cone of a retinal ganglion cell (RGC) is directed to its target in the brain in response to a combination of attractive and repulsive cues.
Identifier: GO:0031290
Synonyms: retinal ganglion cell axon pathfinding
Parent terms: is a axon guidance
